Organism: Homo sapiens
Source: MSigDB 2026.2.Hs, KEGG legacy pathways

Members (129):
- ABL1 (ABL proto-oncogene 1, non-receptor tyrosine kinase)
- ABLIM1 (actin binding LIM protein 1)
- ABLIM2 (actin binding LIM protein family member 2)
- ABLIM3 (actin binding LIM protein family member 3)
- ARHGEF12 (Rho guanine nucleotide exchange factor 12)
- CDC42 (cell division cycle 42)
- CDK5 (cyclin dependent kinase 5)
- CFL1 (cofilin 1)
- CFL2 (cofilin 2)
- CHP1 (calcineurin like EF-hand protein 1)
- CHP2 (calcineurin like EF-hand protein 2)
- CXCL12 (C-X-C motif chemokine ligand 12)
- CXCR4 (C-X-C motif chemokine receptor 4)
- DCC (DCC netrin 1 receptor)
- DPYSL2 (dihydropyrimidinase like 2)
- DPYSL5 (dihydropyrimidinase like 5)
- EFNA1 (ephrin A1)
- EFNA2 (ephrin A2)
- EFNA3 (ephrin A3)
- EFNA4 (ephrin A4)
- EFNA5 (ephrin A5)
- EFNB1 (ephrin B1)
- EFNB2 (ephrin B2)
- EFNB3 (ephrin B3)
- EPHA1 (EPH receptor A1)
- EPHA2 (EPH receptor A2)
- EPHA3 (EPH receptor A3)
- EPHA4 (EPH receptor A4)
- EPHA5 (EPH receptor A5)
- EPHA6 (EPH receptor A6)
- EPHA7 (EPH receptor A7)
- EPHA8 (EPH receptor A8)
- EPHB1 (EPH receptor B1)
- EPHB2 (EPH receptor B2)
- EPHB3 (EPH receptor B3)
- EPHB4 (EPH receptor B4)
- EPHB6 (EPH receptor B6)
- FES (FES proto-oncogene, tyrosine kinase)
- FYN (FYN proto-oncogene, Src family tyrosine kinase)
- GNAI1 (G protein subunit alpha i1)
- GNAI2 (G protein subunit alpha i2)
- GNAI3 (G protein subunit alpha i3)
- GSK3B (glycogen synthase kinase 3 beta)
- HRAS (HRas proto-oncogene, GTPase)
- ITGB1 (integrin subunit beta 1)
- KRAS (KRas proto-oncogene, GTPase)
- L1CAM (L1 cell adhesion molecule)
- LIMK1 (LIM domain kinase 1)
- LIMK2 (LIM domain kinase 2)
- LRRC4C (leucine rich repeat containing 4C)
- MAPK1 (mitogen-activated protein kinase 1)
- MAPK3 (mitogen-activated protein kinase 3)
- MET (MET proto-oncogene, receptor tyrosine kinase)
- NCK1 (NCK adaptor protein 1)
- NCK2 (NCK adaptor protein 2)
- NFAT5 (nuclear factor of activated T cells 5)
- NFATC1 (nuclear factor of activated T cells 1)
- NFATC2 (nuclear factor of activated T cells 2)
- NFATC3 (nuclear factor of activated T cells 3)
- NFATC4 (nuclear factor of activated T cells 4)
- NGEF (neuronal guanine nucleotide exchange factor)
- NRAS (NRAS proto-oncogene, GTPase)
- NRP1 (neuropilin 1)
- NTN1 (netrin 1)
- NTN3 (netrin 3)
- NTN4 (netrin 4)
- NTNG1 (netrin G1)
- PAK1 (p21 (RAC1) activated kinase 1)
- PAK2 (p21 (RAC1) activated kinase 2)
- PAK3 (p21 (RAC1) activated kinase 3)
- PAK4 (p21 (RAC1) activated kinase 4)
- PAK5 (p21 (RAC1) activated kinase 5)
- PAK6 (p21 (RAC1) activated kinase 6)
- PLXNA1 (plexin A1)
- PLXNA2 (plexin A2)
- PLXNA3 (plexin A3)
- PLXNB1 (plexin B1)
- PLXNB2 (plexin B2)
- PLXNB3 (plexin B3)
- PLXNC1 (plexin C1)
- PPP3CA (protein phosphatase 3 catalytic subunit alpha)
- PPP3CB (protein phosphatase 3 catalytic subunit beta)
- PPP3CC (protein phosphatase 3 catalytic subunit gamma)
- PPP3R1 (protein phosphatase 3 regulatory subunit B, alpha)
- PPP3R2 (protein phosphatase 3 regulatory subunit B, beta)
- PTK2 (protein tyrosine kinase 2)
- RAC1 (Rac family small GTPase 1)
- RAC2 (Rac family small GTPase 2)
- RAC3 (Rac family small GTPase 3)
- RASA1 (RAS p21 protein activator 1)
- RGS3 (regulator of G protein signaling 3)
- RHOA (ras homolog family member A)
- RHOD (ras homolog family member D)
- RND1 (Rho family GTPase 1)
- ROBO1 (roundabout guidance receptor 1)
- ROBO2 (roundabout guidance receptor 2)
- ROBO3 (roundabout guidance receptor 3)
- ROCK1 (Rho associated coiled-coil containing protein kinase 1)
- ROCK2 (Rho associated coiled-coil containing protein kinase 2)
- SEMA3A (semaphorin 3A)
- SEMA3B (semaphorin 3B)
- SEMA3C (semaphorin 3C)
- SEMA3D (semaphorin 3D)
- SEMA3E (semaphorin 3E)
- SEMA3F (semaphorin 3F)
- SEMA3G (semaphorin 3G)
- SEMA4A (semaphorin 4A)
- SEMA4B (semaphorin 4B)
- SEMA4C (semaphorin 4C)
- SEMA4D (semaphorin 4D)
- SEMA4F (ssemaphorin 4F)
- SEMA4G (semaphorin 4G)
- SEMA5A (semaphorin 5A)
- SEMA5B (semaphorin 5B)
- SEMA6A (semaphorin 6A)
- SEMA6B (semaphorin 6B)
- SEMA6C (semaphorin 6C)
- SEMA6D (semaphorin 6D)
- SEMA7A (semaphorin 7A (JohnMiltonHagen blood group))
- SLIT1 (slit guidance ligand 1)
- SLIT2 (slit guidance ligand 2)
- SLIT3 (slit guidance ligand 3)
- SRGAP1 (SLIT-ROBO Rho GTPase activating protein 1)
- SRGAP2 (SLIT-ROBO Rho GTPase activating protein 2)
- SRGAP3 (SLIT-ROBO Rho GTPase activating protein 3)
- UNC5A (unc-5 netrin receptor A)
- UNC5B (unc-5 netrin receptor B)
- UNC5C (unc-5 netrin receptor C)
- UNC5D (unc-5 netrin receptor D)

Gene set: KEGG_AXON_GUIDANCE
Axon guidance. Axon guidance represents a key stage in the formation of neuronal network. Axons are guided by a variety of guidance factors, such as netrins, ephrins, Slits, and semaphorins. These guidance cues are read by growth cone receptors, and signal transduction pathways downstream of these receptors converge onto the Rho GTPases to elicit changes in cytoskeletal organization that determine which way the growth cone will turn.
Exact source: hsa04360
